Organism: Homo sapiens
Source: SMPDB, Enrichment Map gene sets

Genes (9):
- LBR (lamin B receptor)
- HSD17B7 (hydroxysteroid 17-beta dehydrogenase 7)
- DHCR24 (24-dehydrocholesterol reductase)
- NSDHL (NAD(P) dependent 3-beta-hydroxysteroid dehydrogenase NSDHL)
- EBP (EBP cholestenol delta-isomerase)
- DHCR7 (7-dehydrocholesterol reductase)
- MSMO1 (methylsterol monooxygenase 1)
- SC5D (sterol-C5-desaturase)
- CYP51A1 (cytochrome P450 family 51 subfamily A member 1)

Pathway: Bloch Pathway (Cholesterol Biosynthesis)
Identifier: SMP0121057
